Inflammatory biomarkers
Homo sapiens, Harmonizome dataset GWAS Catalog SNP-Phenotype Associations

Link: https://www.ebi.ac.uk/gwas/search?query=Inflammatory biomarkers
Set type: phenotype
Association: gene-phenotype associations by manual GWAS curation
Measurement: genetic association by data aggregation from genome-wide association and other genetic association studies

Genes (17):
ACKR1 BCO2 IL38 ABO CADM3 CR1 LCRB IL2RA CYP4F8 APBB1IP COMMD10 LINC01548 DRGX SPON1 NPAS3 FAM135B AHCYL2
